Organism: Mus musculus
Source: MSigDB 2026.2.Mm, Mammalian Phenotype Ontology

Members (223):
Commd9, Cdk13, Gna13, Fhod3, Tal1, Ubp1, Dsg2, Traf7, Ccdc160, Nodal, Cdh5, Itgb8, Des, Heg1, Daam1, Cep20, Uqcc3, Sass6, Cyp11a1, Kmt2b, Rheb, Mib1, Cd36, Tmsb4x, Mks1,
Pkd2, Ep300, Tbx18, Tbx4, Xbp1, Foxh1, Cflar, Smo, Tgfbr1, Hopx, Ptprj, Tfap2a, Ift88, Pkd1, Sos1, Parva, Smad1, Pkdcc, Mideas, Rspo3, Ssr2, F2, Kcnh2, Jup, Tnnt2,
Bloc1s2, Jag1, Nr6a1, Tgfbr2, Nf1, Lemd3, Lats2, Aph1a, Erg, Cyp26a1, Tpm1, Cdh2, Tmod1, Hif1a, Diaph3, Adm, Mb, Kif3a, Zfp36l1, Lpar4, Prmt7, Dppa1, Jarid2, Notch1, Ube4b,
Tcf7l1, Casp8, Ift172, Nrg1, Scrib, Map2k5, Zmym2, Ankrd17, Ccm2, Pigq, Wasf2, Gtf2ird1, Fitm2, Mecom, Itgb1, Epo, Zfp710, Pabir1, Tfrc, Fbn1, Actn4, Adamts3, Gtf2i, Tgfbr3, Ncoa6,
Speg, Hsd17b7, Rxra, Alg10, Ryr2, Myo18b, Glmn, Tek, Ube2f, Epor, Ramp2, Ctbp2, Setd2, Pofut1, Rtel1, Pdpn, Cpt2, Pgap2, Mus81, Tmem100, Gli3, Hspg2, Abi1, Nkx2-5, Med1,
Piezo1, Kif3b, Acvrl1, Shc1, Cxadr, Braf, Fn1, Slc8a1, Gab1, Kctd10, Ptpn12, Fosl1, Plod3, Adam10, Tcf21, Qki, Raf1, Etv6, Nfatc1, Myh10, Tfpi, Runx1, Mapk7, Lmo2, Gjc1,
Itga4, Myocd, Ppp3r1, Ece1, Hoxb4, Ubr5, Dll4, Osr1, Ptprb, Tsc1, Gata1, Tdg, S1pr1, Csnk2a1, Notch2, Baiap2, Hacd2, Rpgrip1l, Hand2, F2r, Foxo1, F3, Grhl2, Wt1, Wnk1,
Glrx3, Pnpla6, Memo1, Arid1a, Nsdhl, Mgrn1, T, Tbx5, Spint1, Cep83, Hdac7, Ephb4, Ppp1r35, Myc, Ncstn, Bmp10, Ptpn11, Disp1, Pkp2, Setd5, Naca, Cluap1, Paxip1, Flt4, Senp2,
Cyp51, Dnttip1, Ttn, Flrt2, Cep41, Axin1, Pten, Eng, Hand2os1, Akap13, Smn1, Rasa1, Hand1, Rttn, Pip5k1c, Vcam1, Asb2, Gata2, Cbfb, Dlx3, Efnb2, Xiap, Elp1

Gene set: MP_ABNORMAL_PERICARDIUM_MORPHOLOGY
any structural anomaly of the fibroserous membrane covering the heart and beginning of the great vessels
Exact source: MP:0000288
